# Muscular Dystrophy-Dystroglycanopathy (Congenital with Brain and Eye Anomalies) Type A, 1

Organism: Homo sapiens
Source: DisGeNET, curated associations
Class: Disease or Syndrome

Associated genes (14):
- POMT1 (protein O-mannosyltransferase 1): score 0.70; CTD, GENOMICS_ENGLAND, UNIPROT; 8 papers
- FKTN (fukutin): score 0.40; CTD; 0 papers
- POMT2 (protein O-mannosyltransferase 2): score 0.40; CTD; 0 papers
- FKRP (fukutin related protein): score 0.40; CTD; 0 papers
- DAG1 (dystroglycan 1): score 0.30; CTD; 0 papers
- LARGE1 (LARGE xylosyl- and glucuronyltransferase 1): score 0.30; CTD; 0 papers
- RXYLT1 (ribitol xylosyltransferase 1): score 0.30; CTD; 0 papers
- B4GAT1 (beta-1,4-glucuronyltransferase 1): score 0.30; CTD; 0 papers
- GMPPB (GDP-mannose pyrophosphorylase B): score 0.30; CTD; 0 papers
- POMGNT1 (protein O-linked mannose N-acetylglucosaminyltransferase 1 (beta 1,2-)): score 0.30; CTD; 0 papers
- POMK (protein O-mannose kinase): score 0.30; CTD; 0 papers
- POMGNT2 (protein O-linked mannose N-acetylglucosaminyltransferase 2 (beta 1,4-)): score 0.30; CTD; 0 papers
- B3GALNT2 (beta-1,3-N-acetylgalactosaminyltransferase 2): score 0.30; CTD; 0 papers
- CRPPA (CDP-L-ribitol pyrophosphorylase A): score 0.30; CTD; 2 papers

UMLS: C4284790
